Organism: Homo sapiens
Source: ChEA3, ARCHS4 co-expression library
Content: the 300 genes whose expression follows the factor's most closely across public RNA-seq samples

Co-expressed genes (300):
RICTOR PCNX4 ST8SIA1 MYH10 FGFR2 TSLIG3A APC WSB1 UPF1 LYSMD1 ATXN7L3 U2AF2 MINK1 NACC1 MPPED2 AGO1 WDR1 PPP6R1 APH1A GANAB RAB1B TRAF7 FLII MOGS SZRD1
KLHL7 ISY1-RAB43 RO60 CIP2A SSBP2 IAH1 PRRC2A CHMP4B GNB2 NOP9 HDGF INPPL1 BAG6 NFE2L1 EIF4G1 TUBA1A CAPNS1 HNRNPUL2-BSCL2 DENND5B TLN1 MYH9 MARCHF6 PRKCSH PIK3C3 RAD23B
LRRC59 NUCB1 ARF3 AKT1 GNB1 MGAT4B CENPB SF1 GSTA4 FAM120A PANK3 CARM1 MLLT11 ARHGDIA RAB35 LAMP1 ZDHHC5 SDF4 INTS1 INO80 PRPF19 RPS6KA4 SOX11 PPP1R9B RAB5C
PRKACA HNRNPL PNPLA6 RPAIN CDKAL1 ATAT1 KLF16 SEPTIN9 PCNX3 MRPL42 CSNK1G2 SH3BP5L ERF ANXA11 NKAIN3 LASP1 GRINA GNAI2 BLTP2 PTPA CDC42BPB HNRNPUL1 ZC3H7B CCDC90B CAPN1
GATAD2A P4HB REXO1 PLEKHM2 DNM2 NREP PBX2 BICD2 SLC4A2 TAOK2 TLE5 SCAF1 TRIM28 ZNF292 ZBTB7B CERS2 UBE2Q2P2 ATP1A1 TFE3 SEC61A1 RANBP17 CIC FBRS TIGD1 IRAK1
OGFR EEF2 INF2 MYO1C SCRIB MAP2K2 PLCB3 DAZAP1 MAPKAPK2 DVL1 GLYR1 LRRC49 EHBP1L1 PKN1 HMGB3P3 ZNF566 CTDNEP1 MFN2 NDST4 RAPGEF1 TKT ESRRA SART1 ZNF829 SND1
SKI DNAAF11 KIF1C DLST TSHZ2 SANBR VARS1 PIEZO1 FURIN HMGN3 ZNF793 PACSIN2 MARK2 NIBAN2 HIRA SBNO2 ZNF738 PCBP1 MSN TBC1D9B ZNF713 PGAP6 SUPT6H FXYD6 ACTN4
TMEM259 ZNF598 IFT81 FLNA RCN2 BCL9L SBF1 ZNF667 TATDN2 PXN ZNF708 RSPRY1 ELF4 MAZ DENND10P1 ZNF865 BTBD2 TTC3 CRB1 EIF4H NEURL4 ZNF674 TBC1D32 EIF3B FBXL19
BTF3L4 CLPTM1 YBX1 DIAPH1 HDLBP ACTN1 ZNF610 RAVER1 SLC27A4 ERGIC1 NCOR2 FZD3 ZNF737 CNOT12 FNBP1L LMNB2 ANAPC2 MAP7D1 ANXA6 CANT1 DCAF15 GIPC1 FAM221A SKP1 PTPN23
ABHD17A LRRC34 TCERG1 RUFY2 PIP5K1C ZNF529 YKT6 TMEM67 CHPF2 VWA5B1 ARHGEF2 ZNF382 IP6K2 NOMO2 TRIM25 ATXN2L UBE2Z TAS2R30 CRYZL1 NDST1 RPL23AP42 ZNF891 USP5 CLUH ZNF260
PGAP1 ABL1 SRP9 TMEM63B ZBTB8B SLC39A7 ELL2P2 HNRNPUL2 PKM ZYX PLXNB2 OGDH DNAJC5 ADAM15 DZANK1 PPP1R9A MLEC TMSB15A ATN1 MTA2 SMG5 CEP89 EIF5A ZNF677 PPP1R12C
KLF13 GCN1 KDM5C SEC16A LRP10 ACIN1 GRK2 NUGGC PPP3R1 JAKMIP2 PRR12 PIBF1 NBDY UBTF TMEM169 SLC16A14 HNRNPAB UBE2Q1 ANKRD52 SRRT EFHC1 CXADR REPIN1 GTF2H5 TMEM68

Transcription factor: ZNF226 (zinc finger protein 226)
